Organism: Gallus gallus
Source: Gene Ontology annotations
Aspect: molecular function
Evidence codes: IBA biological aspect of ancestor

Genes annotated directly (1):
- NDUFAB1 (NADH:ubiquinone oxidoreductase subunit AB1): enables, IBA

GO term: acyl binding
Binding to an acyl group, any group formally derived by removal of the hydroxyl group from the acid function of a carboxylic acid.
Identifier: GO:0000035
Parent terms: is a small molecule binding
